Organism: Danio rerio
Source: ZFIN single-gene phenotypes, by affected structure or process
Aspect: zebrafish anatomy

Genes whose perturbation gives this phenotype (2):
- boc (BOC cell adhesion associated, oncogene regulated): (axon mislocalised laterally) boc<ty54z/ty54z> ZDB-PUB-970210-35
- axin1 (axin 1): (primary neuron morphology) axin1<tm13/tm13> ZDB-PUB-970210-16

Phenotype: tract of the postoptic commissure
Tract that extends from the postoptic commissure through a curved trajectory in the diencephalon into the ventral midbrain. In the anterior diencephalon the TOP is a single tract but caudally the axons of the TPOC diverge and tend to grow in distinct parallel bundles. The more dorsal bundles extend in the dorsolateral tegmentum, the ventral bundles of the TPOC merge into the DLF in the hindbrain.
Identifier: ZFA:0001366
Synonyms: TPOC
Parent terms: is a white matter; part of postoptic commissure
